ELMO3 (Homo sapiens): relations recorded in MSigDB transcription factor motif sets

ELMO3 has its expression controlled by CEBPB; CREB1; FOXA2; FOXJ2; GCM1; GFI1; IRF1; MEF2A; NFE2; PAX4; PAX8; TCF3.